Organism: Escherichia coli K-12
Source: Gene Ontology annotations
Aspect: molecular function
Evidence codes: IBA biological aspect of ancestor; IDA direct assay; IEA electronic annotation

Genes annotated directly (2):
- nadD: enables, IBA
- nadR: enables, IDA PMID:10464228; IEA; IBA

GO term: nicotinamide-nucleotide adenylyltransferase activity
Catalysis of the reaction: beta-nicotinamide D-ribonucleotide + ATP + H+ = diphosphate + NAD+.
Identifier: GO:0000309
Synonyms: ATP:nicotinamide-nucleotide adenylyltransferase activity
Parent terms: is a adenylyltransferase activity
